# presynaptic active zone membrane

Organism: Drosophila melanogaster
Source: FlyBase phenotype annotations (phenotypic class, or the anatomical structure affected)

Genes whose perturbation gives this phenotype (1):
- stmA (stambha A): stmA<1> PMID:16510714
